Organism: Mus musculus
Source: CellMarker 2.0
Tissue: Breast
Condition: Breast Cancer

Marker genes (5):
- Cd80 (CD80 antigen): experiment (PMID 30723576)
- Itgax (integrin alpha X): experiment (PMID 31848190)
- H2 (histocompatibility-2, MHC): experiment (PMID 31848190)
- Adgre1 (adhesion G protein-coupled receptor E1): reported as F4/80; experiment (PMID 30723576, 31848190)
- Cd86 (CD86 antigen): experiment (PMID 30723576)

Cell type: M1 macrophage, Breast, Breast Cancer
Cell Ontology: CL:0000863
Papers: Inhibition of Hedgehog signaling reprograms the dysfunctional immune microenvironment in breast cancer. Oncoimmunology 2019 (PMID 30723576) | Low-Dose Anti-Angiogenic Therapy Sensitizes Breast Cancer to PD-1 Blockade. Clinical cancer research : an official journal of the American Association for 2019 (PMID 31848190)
